STAG3L5P
Homo sapiens, miEAA, NPInter precursor

microRNAs (12):
- hsa-mir-107
- hsa-mir-148a
- hsa-mir-148b
- hsa-mir-181c
- hsa-mir-196a-2
- hsa-mir-216b
- hsa-mir-24-1
- hsa-mir-29c
- hsa-mir-320a
- hsa-mir-421
- hsa-mir-6838
- hsa-mir-98
